PMC12486367-Supplementary_Data2.pdf-229-ZNF254_ZNF254
Homo sapiens, Harmonizome dataset Rummagene Transcription Factor Associations 2026

Study: PMC12486367
Set type: transcription factor
Association: gene-transcription factor associations from automated text-mining of biomedical literature
Measurement: association by text-mining

Genes (58):
- AASDHPPT (aminoadipate-semialdehyde dehydrogenase-phosphopantetheinyl transferase)
- ANXA11 (annexin A11)
- APC (APC regulator of Wnt signaling pathway)
- ATP6V1G1 (ATPase H+ transporting V1 subunit G1)
- B4GALT2 (beta-1,4-galactosyltransferase 2)
- C1QTNF6 (C1q and TNF related 6)
- CBX8 (chromobox 8)
- CDH3 (cadherin 3)
- CDK12 (cyclin dependent kinase 12)
- CDR2 (cerebellar degeneration related protein 2)
- CLEC4C (C-type lectin domain family 4 member C)
- COA5 (cytochrome c oxidase assembly factor 5)
- CTPS1 (CTP synthase 1)
- DACT3 (dishevelled binding antagonist of beta catenin 3)
- DALRD3 (DALR anticodon binding domain containing 3)
- DHFR2 (dihydrofolate reductase 2)
- DYNC2H1 (dynein cytoplasmic 2 heavy chain 1)
- EPS15 (epidermal growth factor receptor pathway substrate 15)
- FRAT1 (FRAT regulator of Wnt signaling pathway 1)
- GARNL3 (GTPase activating Rap/RanGAP domain like 3)
- GNA14 (G protein subunit alpha 14)
- HOXB7 (homeobox B7)
- HOXC6 (homeobox C6)
- ISY1 (ISY1 spliceosome associated protein)
- IYD (iodotyrosine deiodinase)
- LAMA2 (laminin subunit alpha 2)
- MAPRE3 (microtubule associated protein RP/EB family member 3)
- MCU (mitochondrial calcium uniporter)
- MET (MET proto-oncogene, receptor tyrosine kinase)
- NFKBID (NFKB inhibitor delta)
- PCDHGC4 (protocadherin gamma subfamily C, 4)
- PGAP1 (post-GPI attachment to proteins inositol deacylase 1)
- PLCH1 (phospholipase C eta 1)
- PRKD2 (protein kinase D2)
- PYGO1 (pygopus family PHD finger 1)
- RCL1 (RNA terminal phosphate cyclase like 1)
- REV3L (REV3 like, DNA directed polymerase zeta catalytic subunit)
- SH3BP4 (SH3 domain binding protein 4)
- SLC25A23 (solute carrier family 25 member 23)
- SLC29A2 (solute carrier family 29 member 2)
- SLC43A2 (solute carrier family 43 member 2)
- SUPT5H (SPT5 homolog, DSIF elongation factor subunit)
- TATDN3 (TatD DNase domain containing 3)
- TBC1D17 (TBC1 domain family member 17)
- TCAIM (T cell activation inhibitor, mitochondrial)
- TLK1 (tousled like kinase 1)
- TMEM179B (transmembrane protein 179B)
- TOLLIP (toll interacting protein)
- TRIM28 (tripartite motif containing 28)
- TRIP10 (thyroid hormone receptor interactor 10)
- UCK1 (uridine-cytidine kinase 1)
- UVRAG (UV radiation resistance associated)
- WDR7 (WD repeat domain 7)
- ZDHHC17 (zDHHC palmitoyltransferase 17)
- ZNF268 (zinc finger protein 268)
- ZNF319 (zinc finger protein 319)
- ZNF423 (zinc finger protein 423)
- ZNF618 (zinc finger protein 618)
